# positive regulation of protein localization to kinetochore

Organism: Candida dubliniensis CD36
Source: Gene Ontology annotations
Aspect: biological process
Evidence codes: IEA electronic annotation

Any process that activates or increases the frequency, rate or extent of protein localization to kinetochore.

Genes annotated directly (1):
- RIM11 (serine/threonine protein kinase): acts upstream of or within, IEA

Identifier: GO:1905342
Synonyms: positive regulation of protein localisation to kinetochore; up regulation of protein localisation to kinetochore; up regulation of protein localization to kinetochore; up-regulation of protein localisation to kinetochore; up-regulation of protein localization to kinetochore; upregulation of protein localisation to kinetochore
Parent terms: is a positive regulation of protein localization; is a regulation of protein localization to kinetochore
Regulates: positively regulates protein localization to kinetochore
